ZNF526 (zinc finger protein 526)
Homo sapiens, ChEA3 tissue library, osteoblast

Content: genes co-expressed with the factor in samples of this tissue

Co-expressed genes (300):
SURF4, HPS6, COPG1, BRPF1, ALKBH4, DNAJC5, SND1, YIPF2, DBNL, RPTOR, RPN1, PACSIN2, GNA11, DDX54, PHRF1, B4GALT2, RP11-343C2.11, CDR2L, SLC52A2, SLC66A2, PPP2R1A, SCYL1, PFKP, INTS5, AKT1,
SH3GL1, RIOX1, HDHD5, MIER2, IMPDH1, ARMC6, SNAPC2, ST3GAL2, UBL4A, AGFG2, YIF1A, ATAD3A, WDR4, PIAS4, ZNF672, RP11-49K24.6, ARF1, USP31, RASA3, TWF2, DHX37, WDR25, ZBED1, RP11-598P20.3, KLHL25,
ACLY, EARS2, NCLN, SERTAD3, EIF4H, RIC8A, NCS1, HPDL, GRB2, PREB, RBM10, TTLL12, CTDP1, GCN1, FURIN, RASSF1, ZNF710, AP2A1, DGKZ, CLIP2, MAGED4, JMJD4, FOXO3B, ZFP64, ZNF215,
DAPK3, CTC-429P9.4, ASL, RNF34, MED26, KITLG, ARHGEF19, SLC7A5P1, TRIB1, ESRRA, TUBB6, PPIB, NOC2L, ST3GAL1, H3P6, PDIA4, ARHGEF18, MYBBP1A, CCM2, COPA, ICAM3, ST6GALNAC4, PYCR3, PHF23, NFATC2,
IKBKG, CTD-2583A14.10, ZNF777, CSMD2, FXR2, PDCD11, CTD-2616J11.11, KCTD5, MAGED4B, CTU2, AGAP2, RNF4, ANXA6, GATAD2A, SLC35D4, RABEP2, CNOT9, NACC1, SRM, BORCS6, CCNJL, SSR2, KCNG1, AL513523.1, AL513523.2,
MID1IP1, ZNF697, HGH1, NELFB, DHX16, CENPBD2P, IPO4, RPL23AP53, TRIM11, ANKRD27, CEP170P1, RBM19, SEC23B, PLIN3, CRELD2, JMJD6, PPAN, PTDSS1, DPP3, INTS1, KIFC3, PTPN1, SLC35B2, R3HDM4, BCAR1,
TLCD3A, ASB13, ARPIN-AP3S2, RHOC, LRRC59, MAPKAP1, STRN4, LCMT2, CARMIL2, RAB8A, SEC13, FSCN1, NME1-NME2, IMP4, CPLANE2, SLC43A1, NAIF1, ESS2, MAPK6P3, ALG1, BANP, TMED2, ATP5MF-PTCD1, AC090094.1, ULBP3,
ARPC4, CDYL2, TRIM32, FPGS, GTF2F1, FZD9, ASCC2, ERF, POLR3H, ZBTB17, HM13, MTCL3, RP11-234B24.6, DUSP7, RAB35, BRF1, PRXL2B, POP1, RBM14, GMPPB, TCF25, MFSD2A, C6orf47, SLC25A25, CCDC134,
TBL2, EPHB1, ZNF71, TAX1BP3, TMEM121B, MYC, YKT6, RP11-408P14.1, POLR1G, BMS1, TRAF3IP2, EIF3B, HYAL2, TXNDC11, ZFPL1, POLR3A, KTI12, RP11-449H3.3, VASP, MAGEH1, TUBB3, VPS18, UBAP2, ERFE, KIAA2013,
CCNE1, DUX4L50, LINC02693, MLF2, NUDCD3, COTL1, SLC2A6, ORAI2, URB1, VPS37B, PLAUR, RP11-73M18.2, HIC2, ADAMTS4, SYDE1, CDR1, RHOQP1, RP11-529K1.3, CD93, ALDH18A1, IKBKE, FARSA, SLC35A2, EMILIN1, EIF5A,
POLR3D, SPRY4, LIG3, MAD1L1, PHLDA2, ZNF324, TOMM40, GJC1, RAB40C, CDC37, RP4-539M6.19, BRI3BP, TAGLN2, YRDC, RFLNB, NGF, THAP4, CERK, VPS4A, XYLT2, BOP1, BHLHA15, BFAR, ZNF324B, RRP9,
PEDS1-UBE2V1, AC023908.1, TUBGCP2, ZNF653, DOLK, DIRAS3, CORO1A, PTPRN, GALNT14, VARS1, LRWD1, SPINDOC, BZW2, CLN6, PES1, MSN, TBC1D10B, NAGS, PPP6R1, UBASH3B, ZNF574, ORAI1, PTPN9, CYFIP1, CALR
